# intraciliary transport particle A

Organism: Canis lupus familiaris
Source: Gene Ontology annotations
Aspect: cellular component
Evidence codes: IBA biological aspect of ancestor; IEA electronic annotation; ISS sequence or structural similarity

The smaller subcomplex of the intraciliary transport particle; characterized complexes have molecular weights of 710-760 kDa.

Genes annotated directly (1):
- IFT43 (intraflagellar transport 43): part of, IEA; IBA; ISS

Genes annotated directly: part of, IEA (11):
IFT57 IFT38 IFT88 IFT172 IFT56 IFT74 IFT122 IFT27 IFT20 IFT22 IFT54

Genes annotated directly: part of, IBA; IEA (6):
IFT140, LOC119869086, TTC21A, TTC21B, WDR19, WDR35

Identifier: GO:0030991
Synonyms: intraflagellar transport complex A; intraflagellar transport particle A
Parent terms: is a protein-containing complex; part of intraciliary transport particle
